# BL6636 (FOXK2)

Organism: Homo sapiens
Source: Harmonizome dataset NURSA Protein Complexes
Set type: protein complex
Association: protein-protein complex associations by identification of protein in complex recovered using IP-MS
Measurement: protein complex by immuno-precipitation followed by mass spectrometry

Genes (365):
H1-6, MKI67, GTF3C4, FAM90A12, HNRNPD, PKM, PKP1, NAIF1, ARHGEF2, IARS1, SRSF7, EIF5B, CFL1, SLX9, WIZ, HSP90AB1, U2AF1, RPS27A, RBM6, RPL13, KAT8, FOXK1, DSG1, RAVER1, NPM1,
RUVBL2, TUBAL3, NCOR2, ARL8B, RFC3, NUP133, TUBB3, WDR82, FNBP4, PRPF8, TPR, TBL1XR1, DHX15, MAX, SCAND3, INTS1, SAP130, RPS4X, CNOT1, TUBA1B, NOLC1, FUS, SPEN, EPRS1, CLPP,
HLTF, GTF2H1, RANGAP1, TARDBP, TBL1Y, PSPC1, KLHL7, SNRPB2, EXOSC9, CLTC, EXOSC10, HDAC3, SUPT16H, COPZ1, ACTB, SERPINB5, EIF2S2, RBBP4, ARID4B, TCOF1, RPLP1, RANBP2, DDX23, ERCC2, RPS18,
ALDOA, OIP5, GTF2I, ACTL6A, H2AC8, STMN4, PHF8, SAFB, PRDX3, MYO18B, FOXK2, CKAP5, TGM3, CPSF6, RPL22, JUP, ALYREF, SMC3, PRKDC, ACTC1, PNO1, VPS8, NUP107, MATR3, HNRNPA0,
MSH6, RPL10, KCTD5, LDHA, RFC4, SIMC1, HNRNPK, H1-1, ANXA2, IVL, NFATC2IP, FKBP15, CARMIL3, ARID4A, RRP1B, TOX3, EEF1A2, RPRD1B, SART1, CHD4, SRP14, SF3B3, HSP90AA1, MED9, DDX3X,
HNRNPA1, SEC16A, ARF1, RBBP7, SNRPN, UBR4, HNRNPM, PCNA, KIF22, HDAC1, FIP1L1, GTF3C2, SF3B2, SERPINB4, SAP30L, ELOA, TH, SFPQ, KANSL3, CHERP, U2AF2, FLNA, LIMCH1, MYH3, RFC5,
HSPA8, RFC1, NIPBL, HNRNPR, CALML5, LMNA, SEPTIN7, SEPTIN2, ZNF318, PUF60, C3, ANKRD62, HSPD1, RPL8, FLG2, HNRNPU, PPP1R10, RBM25, ARG1, HRNR, PEBP1, BRMS1L, RPS14, KANK1, SCAF11,
MORC2, ENO3, DDX17, RPL21, XRCC5, HSPA6, ZMYM2, SF3B1, AHNAK, PRPF6, DNAH8, LARS1, KIFC1, TBL1X, RBM14, RBM10, GATAD2A, ARFGAP2, CAPRIN1, NUDT21, RPL18A, SCAF4, TAF10, PCBP2, DSC2,
RPS3, ING1, YWHAQ, PRDX2, H1-10, WTAP, HSPA1L, SP1, SPINK5, RPS2, CLASP1, RBM15, EPPK1, TOP2B, GSTP1, TUBB4B, RFX5, CALM3, DSP, DDX46, KDM1A, ANXA1, RPL27, MED12, ASXL1,
DCD, EIF4G1, SFN, H1-3, MYO1E, HNRNPA3, KIF23, NUP153, DDB1, MDC1, EIF2S1, RPL10A, SAP30, UBTF, INO80D, TUBB, DHX9, GEMIN5, HNRNPA2B1, SNRPA1, RPL7A, DDX3Y, PRC1, USP39, GEMIN4,
RPS23, SEPTIN9, SMC1A, TRIM28, YWHAE, RPS8, RPRD2, UBA52, ARHGAP5, ARHGAP29, CRY1, LRRC10, S100A9, RPL19, SERPINB12, PER1, CCAR1, U2SURP, SPATS2, RIF1, KPNA2, HDAC2, BAP1, RPL31, RPS4Y1,
SLTM, SMARCA4, MED16, CCAR2, HNRNPH2, DIDO1, EXOSC6, MYH9, PUM1, EEF1A1, PRPF3, SNAPC4, RPS25, HNRNPAB, P4HB, DDX52, ASXL2, RBM39, MTREX, KIF5B, PRPF40A, NCOR1, EXOSC3, SYNCRIP, OSMR,
LGALS7, RACGAP1, CSTA, IQGAP1, ASF1B, SMARCC2, NONO, SYMPK, XRCC6, TOP2A, MAGEB1, HSPB1, PARP1, WDR3, HIRA, FABP5, COPA, SERPINB3, HMGA1, RPL11, TOP1, UBAP2L, DNAJC13, VIM, SUDS3,
YWHAZ, SIN3A, SNRNP200, HSPA5, KANSL2, PLXNB3, CLASP2, TUBA3E, RCOR1, CIC, KHDRBS1, KIF4A, NUMA1, NHP2, TBL3, HSPA1B, PKP3, POLR1G, DDX5, PRDX4, ACTN4, GAPDH, H2BC10, EPB41L2, MAGED2,
MNT, S100A7, PCMT1, MYL9, KANK2, HCFC1, KIF14, EFTUD2, PRDX1, PTBP1, BRMS1, EWSR1, DDIT4, CDSN, CALML3
